GO term: (1->3)-beta-D-glucan immune receptor activity
Species: Mus musculus
Database: Gene Ontology annotations
Description: Combining with (1->3)-beta-D-glucans to initiate an innate immune response.
Identifier: GO:0001874
Synonyms: (1,3)-beta-D-glucan receptor activity; 1,3-beta-D-glucan receptor activity; beta-1,3-D-glucan receptor activity
Parent terms: is a polysaccharide immune receptor activity
Aspect: molecular function
Evidence codes: IDA direct assay

Genes annotated directly (1):
- Clec7a (C-type lectin domain family 7, member a): enables, IDA PMID:12719478
